Organism: Homo sapiens
Source: miEAA, NPInter mature

microRNAs (43):
hsa-miR-105-3p, hsa-miR-1248, hsa-miR-1284, hsa-miR-1304-5p, hsa-miR-130a-3p, hsa-miR-148b-3p, hsa-miR-154-3p, hsa-miR-183-3p, hsa-miR-208a-3p, hsa-miR-208b-3p, hsa-miR-2116-3p, hsa-miR-224-3p, hsa-miR-27a-3p, hsa-miR-27b-3p, hsa-miR-302b-3p, hsa-miR-302c-3p, hsa-miR-302d-3p, hsa-miR-3123, hsa-miR-3143, hsa-miR-3161, hsa-miR-335-3p, hsa-miR-338-3p, hsa-miR-4311, hsa-miR-433-3p, hsa-miR-449b-3p,
hsa-miR-466, hsa-miR-485-3p, hsa-miR-487a-3p, hsa-miR-488-3p, hsa-miR-499a-3p, hsa-miR-511-5p, hsa-miR-513a-3p, hsa-miR-522-3p, hsa-miR-526b-3p, hsa-miR-539-5p, hsa-miR-548u, hsa-miR-549a-3p, hsa-miR-577, hsa-miR-590-3p, hsa-miR-633, hsa-miR-641, hsa-miR-7-1-3p, hsa-miR-7-2-3p

microRNA set: FGF13
